Gene list: non-functioning pancreatic endocrine tumor
Species: Homo sapiens
Database: Harmonizome dataset DISEASES Text-mining Gene-Disease Association Evidence Scores
Set type: disease
Association: gene-disease associations from automated text-mining of biomedical literature
Measurement: association by text-mining

Genes (10):
PTF1A, SOX17, FOXA2, CHGA, SOX2, PPY, GHRL, SYP, GAST, GCG
